Organism: Homo sapiens
Source: ChEA3 tissue library, lung
Content: genes co-expressed with the factor in samples of this tissue

Co-expressed genes (300):
ADRA2B, NLRP3, ACOD1, OR2B11, ASTL, IL1B, CLEC10A, THAP2, EREG, KIRREL2, AC013444.1, CLEC5A, TNF, RBKS, CD300LB, CD300E, CARD9, CLEC4F, CD83, KRT8P42, CD1C, IMPDH1P10, FCGR1CP, RELT, TRPM2,
IL20, NFKBID, NFKB2, SNAI1, RP11-153M7.1, KDM6B, PPP1R15A, FCN1, NR4A3, CFP, CD1D, RP11-779O18.2, TMEM88, C19orf38, CCL3L3, NFKBIE, TRAF1, NONOP2, CYB5D1, OR5B21, CD1E, RNF19B, CXCL3, AC008984.7, CH507-9B2.1,
IER3, TEX14, LILRB2, OR9A4, CSF1R, RUFY4, ZC3H12A, MAFB, FRMD7, ETV3L, XXBAC-BPG246D15.9, TGIF1, TCHH, GCH1, MYH1, PLK3, CCRL2, LILRA1, SLC25A47, RP11-12A2.1, DNAJA1, PLD4, DCANP1, GARIN4, MS4A14,
ADGRE2, LGALS2, ICAM4, TMEM217, HBEGF, USP36, RP11-561B11.1, RPL23AP93, ITGAM, PPP1R15B, NUAK2, VSTM1, EHD1, RBMS1P1, PPIF, ARL5B, RP11-109L13.5, BICD1P1, STAC3, LIPN, IL1RN, PLAUR, CTD-2396E7.7, IL1A, DAP3,
RP13-128O4.3, FCGR2C, LRCH4, WAS, YBX2P1, CTD-2139B15.1, MXD1, RP11-474G23.1, DAMA-236L13.20, CSRNP1, BOLA2P1, GPR84, AC015688.3, ATXN7L2, AC006538.4, PITX3, RP11-559N14.6, AC006486.9, CD40, IER5, OR8B9P, KCNC3, TICAM1, RHBDF2, AC008746.10,
CGAS, BCL2A1, PLEK, CRH, GPR183, RP11-475E11.9, MPEG1, BAG3, C5AR1, PPP1R10, RP11-49P4.7, RRP7BP, CD74, NR4A2, OR8R1P, ID3, RP11-1K3.1, KCTD13, PTPN1, FCGR1BP, OLR1, RTEL1, RNASE6, MIIP, MAP3K8,
FCER1A, CXCL8, DDX12P, CTB-60B18.22, GBX2, KIF4B, CD1B, RPS6KB2, NFKBIZ, AC005307.3, CNGA2, MAP3K14, ABCC11, NOP2, HLFP1, ICAM1, HSPA1B, OR10AE3P, SLC9A7P1, RP5-862P8.3, MTND6P22, H2AC10P, IRAK2, ITGAX, CACNA2D4,
GABRR2, TRAPPC14, CLEC4D, VPS9D1, CALR3, TAF13, TFPI2, NDOR1, ABC13-48559800H2.2, ELL, CTB-14A14.2, DHX37, HCG4P5, TCF15, AURKB, NOCT, ADGRF3, SRSF2, DGAT1, UNCX, RCC1, AF131216.1, TNFAIP3, AC145212.1, TMEM52B,
WDR4, NFAM1, KCNK13, TOMM40L, WTAP, POLR2A, AQP9, RP11-977G19.10, MPND, NAPSB, GARIN5A, NOD2, WDR70, ADCK5, IL23A, RP11-77K12.1, NELFCD, UNC93B4, YBX3, H2BC13, KHDC4, PNP, SOD1P1, WDR47, GPR31,
MECR, ANGPTL6, KLF2P3, NCR3LG1, MARK3P3, PMS2P1, CT62, NFKB1, IFNB1, MEFV, ST7L, VAX2, PPAN, AC141586.5, KCNK15, HAPLN2, SIRT1, H2AC3P, RP11-848G14.5, TROAP, NDEL1, CLEC4A, AC004987.10, HSPA7, STK11IP,
DDX27, TULP2, ACAD9, FAM117A, SERPINB9, ARC, TPM3, PANK4, S100Z, AJM1, CDCA3, SLC43A2, DENND1A, RP11-456P18.2, IRF7, CCDC137, ATF3, CSF3, HLA-DQA2, HK3, PDSS1, IGHMBP2, SERPINB8, GPR132, CHTF18,
LILRB3, ZNRF2P3, EXOSC3, RBM15, NRROS, METTL25B, DLX2, SLC45A1, IMMP1LP2, PHF20, H2BC7, MATN1, TMEM259, HSPA6, NAF1, RCBTB2P1, PTCD3, NAP1L4P1, RP1-313L4.4, VSIG8, NPY, SERTAD1, C17orf107, ASGR2, TMCO6

Transcription factor: EGR4 (early growth response 4)
